Organism: Canis lupus familiaris
Source: Gene Ontology annotations
Aspect: molecular function
Evidence codes: IEA electronic annotation

Genes annotated directly (1):
- IL20 (interleukin 20): enables, IEA

GO term: interleukin-22 receptor binding
Binding to an interleukin-22 receptor.
Identifier: GO:0045518
Parent terms: is a cytokine receptor binding
